Notch signaling pathway
Homo sapiens, miEAA, miRPathDB KEGG mature

microRNAs (10):
hsa-miR-4641, hsa-miR-146a-5p, hsa-miR-1-3p, hsa-miR-23b-3p, hsa-miR-4274, hsa-miR-34a-5p, hsa-miR-200c-3p, hsa-let-7c-5p, hsa-miR-9-3p, hsa-miR-935
